Gene set: inner ear receptor cell development
Species: Danio rerio
Database: FishEnrichr library Phenotype GeneRIF
Set type: genes linked to the term through PubMed papers that mention both

Genes (9):
adgrg6, dner, fgf4, her4.2, ildr1b, kremen1, lrp5, ryk, vdrb
